Eccrine dermal cylindroma
Homo sapiens, DisGeNET, all sources

UMLS: C1305968
Class: Neoplastic Process

Score 0.3 or more (1):
CYLD

Score below 0.1, mostly text-mined (11):
- MYB (MYB proto-oncogene, transcription factor)
- FN1 (fibronectin 1)
- GPC3 (glypican 3)
- KIT (KIT proto-oncogene, receptor tyrosine kinase)
- MELTF (melanotransferrin)
- MT1L (metallothionein 1L (pseudogene))
- NFIB (nuclear factor I B)
- PTCH1 (patched 1)
- TP53 (tumor protein p53)
- DKK2 (dickkopf Wnt signaling pathway inhibitor 2)
- FTMT (ferritin mitochondrial)
